# U-118-MG

Organism: Homo sapiens
Source: Harmonizome dataset GDSC Cell Line Gene Expression Profiles
Set type: cell line
Association: gene-cell line associations by differential expression of gene across cell lines
Measurement: gene expression by microarray

Human neuronal glioblastoma (grade III) cell line. (BRENDA Tissue and Enzyme Source Ontology, BTO_0004605)

High expression (134):
- GABRB1 (gamma-aminobutyric acid type A receptor subunit beta1)
- ADH1B (alcohol dehydrogenase 1B (class I), beta polypeptide)
- COLEC12 (collectin subfamily member 12)
- SYNC (syncoilin, intermediate filament protein)
- FOXF2 (forkhead box F2)
- CEP250 (centrosomal protein 250)
- CSN1S1 (casein alpha s1)
- AJAP1 (adherens junctions associated protein 1)
- PLPP3 (phospholipid phosphatase 3)
- LUZP2 (leucine zipper protein 2)
- TPM4 (tropomyosin 4)
- NT5E (5'-nucleotidase ecto)
- LTBP1 (latent transforming growth factor beta binding protein 1)
- SHISAL1 (shisa like 1)
- ACO1 (aconitase 1)
- SLC14A1 (solute carrier family 14 member 1 (Kidd blood group))
- FST (follistatin)
- MAP4K4 (mitogen-activated protein kinase kinase kinase kinase 4)
- EML1 (EMAP like 1)
- FBN1 (fibrillin 1)
- GDF5 (growth differentiation factor 5)
- NFIC (nuclear factor I C)
- RBPJ (recombination signal binding protein for immunoglobulin kappa J region)
- CDC42 (cell division cycle 42)
- CREB5 (cAMP responsive element binding protein 5)
- RGS3 (regulator of G protein signaling 3)
- CCDC92 (coiled-coil domain containing 92)
- TBC1D19 (TBC1 domain family member 19)
- HCFC2 (host cell factor C2)
- HRH1 (histamine receptor H1)
- EDNRA (endothelin receptor type A)
- WASHC3 (WASH complex subunit 3)
- DDB2 (damage specific DNA binding protein 2)
- TSPAN5 (tetraspanin 5)
- MOCS2 (molybdenum cofactor synthesis 2)
- COL14A1 (collagen type XIV alpha 1 chain)
- ADCY8 (adenylate cyclase 8)
- LRRC15 (leucine rich repeat containing 15)
- PKIG (cAMP-dependent protein kinase inhibitor gamma)
- RBFOX2 (RNA binding fox-1 homolog 2)
- GLIPR1 (GLI pathogenesis related 1)
- MN1 (MN1 proto-oncogene, transcriptional regulator)
- IRAK4 (interleukin 1 receptor associated kinase 4)
- DCN (decorin)
- PDGFRA (platelet derived growth factor receptor alpha)
- TMEM158 (transmembrane protein 158)
- PTX3 (pentraxin 3)
- CENPB (centromere protein B)
- FAM107A (family with sequence similarity 107 member A)
- TNFRSF11B (TNF receptor superfamily member 11b)
- FOXC2 (forkhead box C2)
- CPZ (carboxypeptidase Z)
- TRAM2 (translocation associated membrane protein 2)
- FABP3 (fatty acid binding protein 3)
- CMKLR1 (chemerin chemokine-like receptor 1)
- DOK5 (docking protein 5)
- HCFC1R1 (host cell factor C1 regulator 1)
- ARHGAP22 (Rho GTPase activating protein 22)
- HAS2 (hyaluronan synthase 2)
- TMPRSS15 (transmembrane serine protease 15)
- ZNF385D (zinc finger protein 385D)
- SACS (sacsin molecular chaperone)
- MASP1 (MBL associated serine protease 1)
- CORO2B (coronin 2B)
- ITGBL1 (integrin subunit beta like 1)
- LOXL1 (lysyl oxidase like 1)
- MMP3 (matrix metallopeptidase 3)
- HSPB7 (heat shock protein family B (small) member 7)
- KCNMA1 (potassium calcium-activated channel subfamily M alpha 1)
- ATP2B4 (ATPase plasma membrane Ca2+ transporting 4)
- NCAM2 (neural cell adhesion molecule 2)
- PSD3 (pleckstrin and Sec7 domain containing 3)
- THY1 (Thy-1 cell surface antigen)
- PLA2G4A (phospholipase A2 group IVA)
- LRIG1 (leucine rich repeats and immunoglobulin like domains 1)
- COL15A1 (collagen type XV alpha 1 chain)
- NPTX1 (neuronal pentraxin 1)
- GNAI2 (G protein subunit alpha i2)
- COPZ2 (coat protein complex I subunit zeta 2)
- KIF13A (kinesin family member 13A)
- SH3BGRL3 (SH3 domain binding glutamate rich protein like 3)
- GOLIM4 (golgi integral membrane protein 4)
- NFIX (nuclear factor I X)
- NDP (norrin cystine knot growth factor NDP)
- ITGA8 (integrin subunit alpha 8)
- SOX5 (SRY-box transcription factor 5)
- PCOLCE2 (procollagen C-endopeptidase enhancer 2)
- SEMA3A (semaphorin 3A)
- SH3GL1 (SH3 domain containing GRB2 like 1, endophilin A2)
- PLN (phospholamban)
- ATP8B2 (ATPase phospholipid transporting 8B2)
- HTR2A (5-hydroxytryptamine receptor 2A)
- ROM1 (retinal outer segment membrane protein 1)
- ENPP1 (ectonucleotide pyrophosphatase/phosphodiesterase 1)
- PHLDA1 (pleckstrin homology like domain family A member 1)
- RORB (RAR related orphan receptor B)
- ABCC1 (ATP binding cassette subfamily C member 1 (ABCC1 blood group))
- LUM (lumican)
- NID2 (nidogen 2)
- MEOX2 (mesenchyme homeobox 2)
- RNH1 (ribonuclease/angiogenin inhibitor 1)
- FKBP14 (FKBP prolyl isomerase 14)
- BBS9 (Bardet-Biedl syndrome 9)
- ADAMTS1 (ADAM metallopeptidase with thrombospondin type 1 motif 1)
- SPA17 (sperm autoantigenic protein 17)
- SEMA5A (semaphorin 5A)
- PLIN3 (perilipin 3)
- APPL2 (adaptor protein, phosphotyrosine interacting with PH domain and leucine zipper 2)
- BPNT1 (3'(2'), 5'-bisphosphate nucleotidase 1)
- AK1 (adenylate kinase 1)
- POSTN (periostin)
- CLEC3B (C-type lectin domain family 3 member B)
- RAB11FIP5 (RAB11 family interacting protein 5)
- PLPP1 (phospholipid phosphatase 1)
- VCL (vinculin)
- RECK (reversion inducing cysteine rich protein with kazal motifs)
- RIN1 (Ras and Rab interactor 1)
- DENND2A (DENN domain containing 2A)
- MAPKAPK3 (MAPK activated protein kinase 3)
- CA5B (carbonic anhydrase 5B)
- HGF (hepatocyte growth factor)
- CH25H (cholesterol 25-hydroxylase)
- HSPB6 (heat shock protein family B (small) member 6)
- NRIP3 (nuclear receptor interacting protein 3)
- CROT (carnitine O-octanoyltransferase)
- SFRP4 (secreted frizzled related protein 4)
- MVP (major vault protein)
- DAP (death associated protein)
- RAB31 (RAB31, member RAS oncogene family)
- SNX9 (sorting nexin 9)
- IGFBP4 (insulin like growth factor binding protein 4)
- KCNB1 (potassium voltage-gated channel subfamily B member 1)
- RGS17 (regulator of G protein signaling 17)
- SOD3 (superoxide dismutase 3)

Low expression (185):
ABCA5, CTSH, CAMK2B, HLA-DRB1, EXOC6B, IL22, OPHN1, PSG4, AP1G2, NEUROD4, RPP38, RBM7, PRRG2, POU4F2, TSNAXIP1, CREG1, RFPL3, SINHCAF, FLJ42627, PATJ, RNF44, FYB1, FPGT, CRYZ, QTRT2,
TAF1A, RCOR3, ADCY7, RAB4A, GCLC, AEN, PUS1, BRIP1, CROCC, AKAP6, SH3BP2, RAB33B, MYH10, MOAP1, VRK2, HAUS5, DARS2, ENOSF1, OBSCN, MTHFD2, KIAA0040, CDC42SE1, FSCN3, TCERG1, ABAT,
KDM3B, CYB5A, OFD1, H2AC18, PTAFR, PIK3R5, CDC23, SLC25A15, MLXIP, ST3GAL4, OPRPN, TMCO6, ZNF37BP, MS4A1, FAM53B, ING1, CYRIB, CFAP45, RBM23, NFE2L3, AHSA2P, H2AC8, SLC75A1, PLAAT2, STRN,
RAB11FIP1, DOK2, HIVEP3, ECHDC2, RASSF7, AGAP2, TMEM168, PUM2, OVGP1, TAS2R4, OSBPL9, TGIF2, ECD, STOML2, EML2, TBC1D4, SCGB2A2, MBNL2, SUPV3L1, ARSA, CARD14, PHF8, YBX2, CDH17, FZD3,
STXBP2, CNOT1, ANKRD1, WNT8B, COG2, PLAA, FOXO1, ARHGEF16, BCAS3, ZNF613, DGCR5, LYN, LARP4B, BICDL1, RPL38, ITPK1, ARHGEF26, IL5RA, PRKD1, LLGL2, EGLN3, CXCL1, CD226, EIF4A3, PLAGL2,
CA1, RGS14, PRKCB, CD40, NSUN5, GZMK, GLRA3, TBL1Y, IQSEC1, PUM1, FLAD1, ZMYM2, KRT18, TCEAL2, NT5C2, GNG7, SLC41A3, FAM120C, PRICKLE3, ENPP3, SMYD2, MTM1, HDHD3, ZCCHC8, L1CAM,
REV1, EPHB1, RPS14, KRT31, DDX28, NUP210, MARCKSL1, HNF4G, LRP5, PLAC8, GPA33, MTHFR, CHST10, DMP1, PMPCA, MTAP, PRPS2, FOXI1, NSUN5P2, CCNT2, SERPINB10, RAPGEF5, LHX6, TRAF3, AHCY,
TPD52, LRPPRC, GABRR1, MAP2, PTPRD, MMRN1, YME1L1, H3C3, YRDC, MLLT10
